SNU81
Homo sapiens, Harmonizome dataset CCLE Cell Line Gene Mutation Profiles

cell line derived from large_intestine (Cancer Cell Line Encyclopedia)

Set type: cell line
Association: gene-cell line associations by mutation of gene in cell line
Measurement: gene mutation by hybrid capture sequencing

Genes (675):
AAK1, ABCC3, ABL2, ACACA, ACACB, ACKR3, ACOXL, ACVR1B, ACVR1C, ADAM12, ADAM17, ADAM18, ADAM28, ADAM32, ADAMTS18, ADAMTS19, ADAMTSL3, ADCK1, ADGRB1, ADGRB3, ADGRG4, AFDN, AFF1, AFF3, AFF4,
AGAP2, AKAP12, AKAP6, AKAP9, AKT3, ALDH7A1, ALK, ALPK2, ALS2, AMHR2, ANAPC5, APAF1, APBB1IP, APC, AR, ARFGEF1, ARHGAP26, ARHGAP29, ARHGDIB, ARHGEF12, ARID1A, ASPH, ATF2, ATG9B, ATIC,
ATM, ATP11A, ATP8B1, ATR, ATRX, AXIN1, BAX, BCL6, BIRC2, BIRC5, BIRC6, BLM, BLNK, BMP2K, BMPR1B, BMPR2, BMX, BRCA1, BRCA2, BRD3, BRIP1, BTRC, BUB1, CACNB2, CAD,
CAMK1, CAMK2D, CAMK4, CAMKK2, CARD11, CARS1, CASK, CASP10, CASP2, CASP7, CATSPERB, CBFB, CBL, CCDC170, CCDC50, CCDC6, CCNT1, CD160, CD44, CDC25C, CDC42BPA, CDC5L, CDH11, CDH2, CDK1,
CDK11B, CDK12, CDK19, CDK2, CDK3, CDKL1, CDKL2, CDKL3, CDKL4, CDKN2A, CDKN2C, CEP43, CFI, CHD1, CHD5, CHD8, CHD9, CHEK2, CHIC2, CHL1, CHRNB4, CHUK, CIT, CLK3, CLK4,
CLPTM1, CLTC, CLTCL1, CNBP, CNTN1, CNTN5, CNTRL, COL14A1, COL3A1, COPS5, COQ8A, COQ8B, CPAMD8, CREB3L2, CREBBP, CRKL, CSMD3, CSNK1A1, CSNK1G1, CSNK1G3, CSNK2A1, CSPP1, CTNNA2, CTNNB1, CTSL,
CUBN, CXCL9, CYLD, CYP24A1, DAB1, DACH1, DCLK1, DCLK2, DCLK3, DDR1, DDR2, DDX10, DGKB, DICER1, DLC1, DNAH8, DNMT3B, DOCK3, DST, DVL1, DYRK1A, DYRK1B, DYRK2, DYRK3, ECM1,
EGF, EGFR, EHBP1, EIF2AK1, EIF2AK2, EIF2AK4, EIF3A, EIF4A2, EIF4B, EIF4G1, EIF5A, ELK1, EP300, EPHA3, EPHA5, EPHA6, EPHA7, ERBB3, ERBB4, ERC1, ERCC5, ERCC6, ERG, ESR1, ETV1,
EXT1, F8, FANCA, FANCD2, FANCI, FANCL, FAS, FASLG, FBN1, FBN2, FBXO43, FBXW7, FCRL4, FER, FGF1, FGF2, FGF4, FH, FLI1, FLNB, FLT1, FLT3, FLT4, FMN2, FMO4,
FN1, FNBP1, FYN, FZD1, GAS7, GATA2, GCK, GCNT2, GH1, GHR, GLI2, GLYAT, GMPS, GNAQ, GNAS, GOLGA5, GOLPH3, GOPC, GPC3, GPR87, GRAMD1B, GRIA3, GRIN2A, GRIN2B, GRK3,
GRK4, GRK5, GRK6, GSDME, GUCY1A2, GUCY2D, GUCY2F, HAPLN1, HASPIN, HDAC1, HDAC2, HDAC4, HECW1, HERC2, HGF, HIF1A, HIPK1, HLF, HMMR, HNRNPH1, HOXD10, HSP90AB1, HSP90B1, HSPA4, HUNK,
IFNA2, IFNB1, IGF1R, IKBKB, IKZF3, IL17RD, IL1A, IL1B, IL1R1, IL1RAP, IL2RA, IL3, ILK, INPP5D, INSR, IRAK3, IRF4, ITGB1, ITIH6, ITPR1, ITPR2, JAG1, JARID2, KAT6A, KAT7,
KCNH2, KDM5A, KDR, KDSR, KIAA1549, KIT, KLF6, KMT2A, KMT2C, KNL1, KPNA5, KRAS, KTN1, LAMA1, LATS1, LATS2, LCP1, LDHA, LIFR, LRP1, LRP1B, LRP2, LRRC2, LRRC7, LRRK2,
LSP1, LYN, MAF, MAK, MALT1, MAML2, MAP2K4, MAP2K5, MAP2K6, MAP3K1, MAP3K14, MAP3K19, MAP3K21, MAP3K4, MAP3K6, MAP3K7, MAP4K3, MAP4K4, MAPK10, MAPK12, MAPK4, MAPKAPK2, MAPKBP1, MARK1, MARK3,
MAST1, MAST2, MAST4, MBIP, MCF2, MDM2, MECOM, MED13L, MEF2A, MERTK, MET, MFSD2A, MGA, MITF, MKRN3, MLH1, MLLT3, MMP2, MMP20, MPPED2, MRE11, MSH5, MSH6, MSMB, MTMR11,
MTOR, MUSK, MYBL2, MYD88, MYH1, MYH10, MYH11, MYH9, MYLK, MYLK3, MYO3A, MYO3B, N4BP2, NACA, NAV3, NCAM1, NCOA1, NCOA2, NCOA3, NEK11, NEK2, NEK3, NEK9, NEXMIF, NF1,
NFATC1, NFIA, NFKB1, NFKB2, NIM1K, NIN, NIPBL, NLK, NLRP1, NLRP10, NLRP3, NOS3, NOTCH4, NOVA1, NPAP1, NPAT, NPM1, NPR1, NPR2, NPRL2, NR1H2, NR2F1, NRAS, NRK, NSD1,
NSD2, NSD3, NTRK1, NTRK2, NTRK3, NUDT11, NUP133, NUP153, NUP214, NUTM1, OBSCN, OLFM4, OR2L13, OR4E2, OXSR1, P2RX7, PAK1, PAK2, PAK5, PAPPA, PASK, PAX3, PCDH15, PCM1, PDCD11,
PDE4DIP, PDGFRA, PDIK1L, PDK4, PDZRN4, PEAK1, PER1, PGR, PHF3, PI4KA, PICALM, PIK3C2A, PIK3C2G, PIK3CA, PIK3CB, PIK3CG, PIK3R1, PIKFYVE, PIP4K2B, PKHD1, PKN2, PLAT, PLCG1, PLCG2, PLEKHA5,
PLK2, PLK4, POU2AF1, PPARA, PPARG, PPM1E, PPP1R3A, PPP3CB, PRDM16, PREX2, PRKAA1, PRKACB, PRKAR1A, PRKCB, PRKCD, PRKCG, PRKCQ, PRKD1, PRKDC, PRKG1, PRKG2, PSKH2, PTCH2, PTEN, PTGS2,
PTK2, PTPN22, PTPRC, PTPRD, PTPRT, PXDN, PXK, RAD50, RAG1, RALB, RALBP1, RANBP17, RAPGEF2, RARA, RARB, RARG, RASA3, RASGRF2, RBBP8, RBL1, RBPJ, RGL1, RGL3, RGS22, RIF1,
RIMS2, RIOK1, RIPK1, RIPK2, RNASEL, ROBO1, ROBO2, ROCK2, ROS1, RPGRIP1, RPS6KA5, RPS6KA6, RPS6KC1, RUNX1T1, SACS, SCYL2, SEMA5B, SEPTIN3, SERPINA12, SGK1, SGK2, SGK3, SIK2, SIRT1, SKIL,
SKP2, SLC14A1, SLK, SMAD2, SMAD3, SMAD4, SMARCA4, SMG1, SOS1, SOX10, SP110, SP140, SPEN, SRPK1, SS18, SS18L1, STAG3, STAR, STAT3, STAT5A, STAT6, STIL, STK10, STK17B, STK24,
STK25, STK31, STK32A, STK33, STK35, STK36, STK38, STK38L, STK4, SULF2, SUZ12, TAB2, TAF15, TBCK, TBX22, TCL6, TEC, TEK, TENM1, TET1, TET2, TEX14, TFDP1, TFG, TG,
TGFB2, TGS1, TIAM1, TIE1, TLK1, TLR3, TLR4, TMEM123, TMEM200A, TNFAIP3, TNFRSF17, TNFRSF1B, TNFSF11, TNIK, TNKS2, TNN, TOP1, TOP2A, TOPBP1, TOX, TP53, TP53BP1, TPO, TPR, TRIB2,
TRIM24, TRIM67, TRIO, TRPM6, TRPM7, TRPM8, TRPS1, TRRAP, TSC1, TSHR, TSSK1B, TTK, TTN, TYRO3, UBE2O, UBE3B, UBR5, ULK2, ULK4, UNC13C, UNC79, URB2, USP6, VEGFC, VEGFD,
VRK1, VRK2, WBP4, WEE1, WEE2, WHR1, WIF1, WNK1, WNK2, WNK3, WRN, WT1, XIAP, XPC, XPO4, XPO5, YAP1, YWHAH, ZBTB16, ZFP69B, ZFYVE9, ZNF217, ZNF331, ZNF521, ZNF608
